GO term: vesicle membrane
Species: Rattus norvegicus
Database: Gene Ontology annotations
Description: The lipid bilayer surrounding any membrane-bounded vesicle in the cell.
Identifier: GO:0012506
Parent terms: is a organelle membrane; part of vesicle
Child terms with annotated genes: cytoplasmic vesicle membrane (999)
Aspect: cellular component
Further genes annotated only to more specific terms: 982
Evidence codes: IBA biological aspect of ancestor; IDA direct assay; IEA electronic annotation; ISO sequence orthology; ISS sequence or structural similarity

Genes annotated directly (8):
- Anxa4 (annexin A4): is active in, IBA | located in, ISO
- Atp13a2 (ATPase cation transporting 13A2): located in, IEA; ISO | part of, IEA
- Atp13a3 (ATPase 13A3): located in, IEA
- Clcn3 (Cl-/H+ antiporter 3): located in, ISS; ISO
- Gbp1 (guanylate binding protein 1): is active in, ISO | located in, ISO
- Slc28a2 (solute carrier family 28 member 2): located in, IDA (part of neuron; part of striatum) PMID:22001157
- Slc4a11 (solute carrier family 4 member 11): located in, IDA (part of kidney outer medulla inner stripe; part of inner medulla of kidney) PMID:17715183
- Synj1 (synaptojanin 1): located in, ISS

Genes annotated directly: located in, IEA; ISO (10):
- Acp3 (acid phosphatase 3)
- Aspscr1 (ASPSCR1 tether for SLC2A4, UBX domain containing)
- Fndc3a (fibronectin type III domain containing 3a)
- Nck1 (NCK adaptor protein 1)
- Nck2 (NCK adaptor protein 2)
- Pikfyve (phosphoinositide kinase, FYVE-type zinc finger containing)
- Rab21 (RAB21, member RAS oncogene family)
- Slc2a4 (solute carrier family 2 member 4)
- Traf2 (Tnf receptor-associated factor 2)
- Was (WASP actin nucleation promoting factor)

Genes annotated directly: is active in, IBA (9):
- Anxa9 (annexin A9)
- Anxa6 (annexin A6)
- Anxa5 (annexin A5)
- Anxa10 (annexin A10)
- Anxa1 (annexin A1)
- Anxa8 (annexin A8)
- Anxa3 (annexin A3)
- Anxa2 (annexin A2)
- Anxa11 (annexin A11)

Genes annotated directly: located in, ISO (9):
Appl1, Baiap2l2, Dgkq, Gipc1, Grb2, Myo6, Rgs19, Slc26a6, Slc30a4
